Organism: Drosophila melanogaster
Source: Alliance of Genome Resources disease annotations
Evidence codes: IEA electronic annotation

Associated genes (1):
- mRpS22 (mitochondrial ribosomal protein S22): implicated via orthology, IEA based on MRPS22 (Hsa)

Disease: combined oxidative phosphorylation deficiency 5
A combined oxidative phosphorylation deficiency characterized by severe hypotonia, lactic academia and congenital hyperammonemia that has material basis in homozygous or compound heterozygous mutation in the MRPS22 gene on chromosome 3q23.
Identifier: DOID:0111473
Synonyms: COXPD5; hypotonia with lactic acidemia and hyperammonemia
Parent terms: is a autosomal recessive disease; is a combined oxidative phosphorylation deficiency
